# epicardium-derived cardiac vascular smooth muscle cell differentiation (GO:0060983)

Organism: Mus musculus
Source: miEAA, GO Annotations indirect mature

microRNAs (14):
- mmu-miR-466p-3p
- mmu-miR-466b-3p
- mmu-miR-185-5p
- mmu-miR-466c-3p
- mmu-miR-200a-3p
- mmu-miR-680
- mmu-miR-690
- mmu-miR-3112-5p
- mmu-miR-5098
- mmu-miR-376c-3p
- mmu-miR-434-3p
- mmu-miR-9-5p
- mmu-miR-324-3p
- mmu-miR-203-5p
